Compound: ABX-1431
Species: Homo sapiens
Database: Probes & Drugs

Targets (4):
- CYP2D6 (cytochrome P450 family 2 subfamily D member 6 (gene/pseudogene)): biochemical pActivity 5.19
- PLA2G7 (phospholipase A2 group VII): inhibitor; biochemical pActivity 5.0
- MGLL (monoglyceride lipase): inhibitor; covalent; biochemical pActivity 7.85; cellular pActivity 8.66; drug target
- ABHD6 (abhydrolase domain containing 6, acylglycerol lipase): inhibitor; biochemical pActivity 5.57; cellular pActivity 6.6
